# deaminase binding

Organism: Escherichia coli K-12
Source: Gene Ontology annotations
Aspect: molecular function
Evidence codes: IDA direct assay

Binding to an enzyme that catalyzes the removal of an amino group from a substrate, producing ammonia (NH3).

Genes annotated directly (1):
- cheB (protein-glutamate methylesterase/protein glutamine deamidase): enables, IDA PMID:15916610

Identifier: GO:1990827
Parent terms: is a enzyme binding
